Disease: Meier-Gorlin syndrome 7
Species: Drosophila melanogaster
Database: Alliance of Genome Resources disease annotations
Description: A Meier-Gorlin syndrome that has material basis in homozygous or compound heterozygous mutation in the CDC45 gene on chromosome 22q11.
Identifier: DOID:0080518
Synonyms: CDC45-RELATED CONDITION; MGORS7
Parent terms: is a autosomal recessive disease; is a Meier-Gorlin syndrome
Evidence codes: IEA electronic annotation

Associated genes (1):
- Cdc45 (Cell division cycle 45): implicated via orthology, IEA based on CDC45 (Hsa)
